Organism: Mus musculus
Source: DoRothEA, low-confidence levels D and E
Confidence scale: A (highest, curated) to E (lowest, predicted from motifs or co-expression)

Confidence E, positive mode of regulation (164):
Abca13, Acta1, Adam2, Adgrf4, Adgrv1, Adh7, Aldh3b2, Aldh3b3, Ap1m2, Arhgef16, Calm4, Calm5, Calml3, Capns2, Casp14, Cdh1, Cdh16, Ceacam1, Ceacam10, Ceacam2, Ckm, Clca2, Cldn8, Cnfn, Csn3,
Csrp3, Cst6, Cwh43, Cxcl17, Cylc1, Cylc2, Dapl1, Defb36, Dio1, Dlx3, Dsc2, Dsc3, Dsg1a, Dsg1b, Dsg1c, Dsg3, Dsp, Dusp13, Epcam, Esrp2, Fam25a, Flg2, Foxn1, Gbp10, Gbp11,
Gbp4, Gbp6, Gbp8, Gbp9, Gjb6, Gpr87, Grhl2, Grhl3, Hs6st2, Il1f9, Il20rb, Il36rn, Iyd, Kcnk10, Kplce, Krt1, Krt10, Krt15, Krt2, Krt25, Krt31, Krt32, Krt33a, Krt33b, Krt34,
Krt5, Krt6a, Krt6b, Krt7, Krt71, Krtap1-5, Krtap3-1, Krtap3-2, Krtap3-3, Krtap4-7, Krtap5-2, Krtap8-1, Krtdap, Lad1, Lgals7, Lipg, Lmod2, Lrp2, Ly6d, Mal2, Mb, Mbl2, Mroh2a, Msx1, Muc15,
Mybpc2, Myh1, Myl2, Nccrp1, Nkx2-1, Nmu, Nrap, Nxph1, Padi3, Pax8, Pcdh8, Pglyrp3, Pkp1, Plppr1, Ppp1r27, Prr15l, Prr9, Rbpjl, Rfx4, Rhcg, Sack1c, Sbsn, Scg3, Scgb1a1, Serpinb11,
Serpinb12, Serpinb13, Serpinb3a, Serpinb3b, Serpinb3c, Serpinb3d, Serpinb5, Sftpb, Shh, Slc26a7, Slc34a2, Slc39a2, Slc5a8, Slurp1, Spata31d1a, Spata31d1b, Spata31d1c, Spata31d1d, Spock3, Sprr4, Syt12, Tg, Tmprss11a, Tmprss11d, Tmprss2,
Tnnc2, Tpo, Trim29, Trp63, Trp73, Tshr, Ugt1a10, Ugt1a8, Ugt1a9, Unc45b, Vsnl1, Wdr72, Wfdc5, Zfp750

Transcription factor: Foxe1 (forkhead box E1)
